Regulator (lncRNA or gene): RP11-468E2.5
Species: Homo sapiens
Database: LncTarD

Negatively regulated targets (8):
- STAT3 (signal transducer and activator of transcription 3): Colorectal cancer, phosphorylation, cell proliferation(-);apoptosis process(+);JAK/STAT signaling pathway(-); PMID 31718693
- IFI27 (interferon alpha inducible protein 27): Colorectal cancer, cell proliferation(-);apoptosis process(+);JAK/STAT signaling pathway(-); PMID 31718693
- STAT5A (signal transducer and activator of transcription 5A): Colorectal cancer, phosphorylation, cell proliferation(-);apoptosis process(+);JAK/STAT signaling pathway(-); PMID 31718693
- BCL2 (BCL2 apoptosis regulator): Colorectal cancer, cell proliferation(-);apoptosis process(+);JAK/STAT signaling pathway(-); PMID 31718693
- STAT6 (signal transducer and activator of transcription 6): Colorectal cancer, phosphorylation, cell proliferation(-);apoptosis process(+);JAK/STAT signaling pathway(-); PMID 31718693
- CCND1 (cyclin D1): Colorectal cancer, cell proliferation(-);apoptosis process(+);JAK/STAT signaling pathway(-); PMID 31718693
- JAK2 (Janus kinase 2): Colorectal cancer, cell proliferation(-);apoptosis process(+);JAK/STAT signaling pathway(-); PMID 31718693
- CDKN1A (cyclin dependent kinase inhibitor 1A): Colorectal cancer, cell proliferation(-);apoptosis process(+);JAK/STAT signaling pathway(-); PMID 31718693
